# PMC3049553__F1

Organism: Homo sapiens
Source: Harmonizome dataset PFOCR Pathway Figure Associations 2024
Set type: pathway
Association: protein-pathway associations extracted from figures in published literature
Measurement: association by literature curation

MAPK pathway activation in melanoma (Pathway Figure Optical Character Recognition, )

Genes (7):
BRAF, GNAQ, GRB2, MTOR, NRAS, PTEN, SRC

Study: PMC3049553
Link: https://pfocr.wikipathways.org/figures/PMC3049553__F1.html
